GO term: ADP transport
Species: Candida albicans SC5314
Database: Gene Ontology annotations
Description: The directed movement of ADP, adenosine diphosphate, into, out of or within a cell, or between cells, by means of some agent such as a transporter or pore.
Identifier: GO:0015866
Parent terms: is a purine ribonucleotide transport; is a adenine nucleotide transport
Child terms with annotated genes: mitochondrial ADP transmembrane transport (1)
Aspect: biological process
Evidence codes: IBA biological aspect of ancestor

Genes annotated directly (1):
- CAALFM_C209510CA (Ca(2+)-binding ATP:ADP antiporter): involved in, IBA

Further genes annotated to more specific terms (1):
PET9
